# HIST1H1A

Organism: Homo sapiens
Source: Enrichr library BioPlex 2017
Set type: proteins that physically interact with the named protein or belong to its complex
Resource: http://bioplex.hms.harvard.edu/

Genes (72):
- RPS15 (ribosomal protein S15)
- RPL36AL (ribosomal protein L36a like)
- RPS10 (ribosomal protein S10)
- ELAVL2 (ELAV like RNA binding protein 2)
- ZBTB48 (zinc finger and BTB domain containing 48)
- RRP8 (ribosomal RNA processing 8)
- ZNF331 (zinc finger protein 331)
- GNL2 (G protein nucleolar 2)
- RPL28 (ribosomal protein L28)
- LARP7 (La ribonucleoprotein 7, transcriptional regulator)
- RRP12 (ribosomal RNA processing 12 homolog)
- ZC3HAV1 (zinc finger CCCH-type containing, antiviral 1)
- NOP14 (NOP14 nucleolar protein)
- UPF1 (UPF1 RNA helicase and ATPase)
- ZC3H8 (zinc finger CCCH-type containing 8)
- RBMS1 (RNA binding motif single stranded interacting protein 1)
- FGF10 (fibroblast growth factor 10)
- TRIM71 (tripartite motif containing 71)
- SPOUT1 (SPOUT domain containing methyltransferase 1)
- ZNF22 (zinc finger protein 22)
- ZNF70 (zinc finger protein 70)
- NMNAT1 (nicotinamide nucleotide adenylyltransferase 1)
- ZC3H3 (zinc finger CCCH-type containing 3)
- TUBA8 (tubulin alpha 8)
- DDX24 (DEAD-box helicase 24)
- RPS5 (ribosomal protein S5)
- RPSA (ribosomal protein SA)
- CNBP (CCHC-type zinc finger nucleic acid binding protein)
- RPS2 (ribosomal protein S2)
- TOE1 (target of EGR1, exonuclease)
- MRPS34 (mitochondrial ribosomal protein S34)
- ZNF48 (zinc finger protein 48)
- PUM3 (pumilio RNA binding family member 3)
- ZNF274 (zinc finger protein 274)
- STAU2 (staufen double-stranded RNA binding protein 2)
- RPS26P11 (ribosomal protein S26 pseudogene 11)
- UTP23 (UTP23 small subunit processome component)
- RBM34 (RNA binding motif protein 34)
- ZCRB1 (zinc finger CCHC-type and RNA binding motif containing 1)
- ZNF71 (zinc finger protein 71)
- RBM19 (RNA binding motif protein 19)
- ZFAND2B (zinc finger AN1-type containing 2B)
- GLE1 (GLE1 RNA export mediator)
- FARS2 (phenylalanyl-tRNA synthetase 2, mitochondrial)
- E4F1 (E4F transcription factor 1)
- EBNA1BP2 (EBNA1 binding protein 2)
- NOC4L (nucleolar complex associated 4 homolog)
- ZNF668 (zinc finger protein 668)
- STAU1 (staufen double-stranded RNA binding protein 1)
- CPNE4 (copine 4)
- ZNF771 (zinc finger protein 771)
- PRR11 (proline rich 11)
- ZSCAN25 (zinc finger and SCAN domain containing 25)
- YBX2 (Y-box binding protein 2)
- MDK (midkine)
- MOV10 (Mov10 RNA helicase)
- TPPP (tubulin polymerization promoting protein)
- ZNF189 (zinc finger protein 189)
- PARN (poly(A)-specific ribonuclease)
- DHX30 (DExH-box helicase 30)
- NOL12 (nucleolar protein 12)
- TRUB2 (TruB pseudouridine synthase family member 2)
- PSMF1 (proteasome inhibitor subunit 1)
- SURF6 (surfeit 6)
- PRDM15 (PR/SET domain 15)
- GTPBP4 (GTP binding protein 4)
- LARP1 (La ribonucleoprotein 1, translational regulator)
- DHX57 (DExH-box helicase 57)
- RPF2 (ribosome production factor 2 homolog)
- ZNF574 (zinc finger protein 574)
- RPS3 (ribosomal protein S3)
- H2AC21 (H2A clustered histone 21)
